dopaminergic PPM2 neuron
Drosophila melanogaster, Alliance of Genome Resources curated wild-type expression

A dopaminergic neuron whose cell body is located in a cluster of approximately 8 cell bodies in the cortex of the posterior inferior medial protocerebrum of the adult brain (Mao and Davis, 2009). Different subtypes develop from the DM2, DM3 and DM4 neuroblasts (Ren et al., 2016).

Identifier: FBbt:00100217
Synonyms: DM cell cluster neuron; PPM2; PPM2 cluster neuron; TH-positive posterior medial cluster neuron 2
Parent terms: is a supraesophageal ganglion neuron; is a adult dopaminergic neuron; is a adult CNS neuron; part of adult brain

Genes expressed here (5):
- Septin4 (Septin 4): (adult stage, RNA in situ) PMID:18028112
- Ddc (Dopa decarboxylase): (adult stage, in situ reporter) PMID:20376353; (adult stage, in situ reporter) PMID:19837039; 1 more
- Vmat (Vesicular monoamine transporter): (adult stage, in situ reporter) PMID:29642019
- DAT (Dopamine transporter): (adult stage, in situ reporter) PMID:29642019
- ple (pale): (adult stage, in situ reporter) PMID:19597562; (adult stage, in situ reporter) PMID:22807684; 12 more
